Gene set: estrogen 16-alpha-hydroxylase activity
Species: Homo sapiens
Database: Harmonizome dataset GO Molecular Function Annotations 2023
Link: http://amigo.geneontology.org/amigo/term/GO:0101020
Set type: molecular function
Association: gene-molecular function associations from curated gene annotations
Measurement: association by literature curation

Genes (8):
- CYP3A4 (cytochrome P450 family 3 subfamily A member 4)
- CYP1A2 (cytochrome P450 family 1 subfamily A member 2)
- CYP1B1 (cytochrome P450 family 1 subfamily B member 1)
- CYP2C8 (cytochrome P450 family 2 subfamily C member 8)
- CYP3A7 (cytochrome P450 family 3 subfamily A member 7)
- CYP1A1 (cytochrome P450 family 1 subfamily A member 1)
- CYP3A43 (cytochrome P450 family 3 subfamily A member 43)
- CYP3A5 (cytochrome P450 family 3 subfamily A member 5)
